Organism: Mus musculus
Source: miEAA, GO Annotations indirect mature

microRNAs (16):
- mmu-miR-673-5p
- mmu-miR-3473d
- mmu-miR-1933-3p
- mmu-miR-674-5p
- mmu-miR-509-5p
- mmu-miR-124-3p
- mmu-miR-27a-3p
- mmu-miR-17-5p
- mmu-miR-129-2-3p
- mmu-miR-453
- mmu-miR-590-3p
- mmu-miR-3066-5p
- mmu-miR-129-1-3p
- mmu-miR-466g
- mmu-miR-27b-3p
- mmu-miR-434-3p

microRNA set: acute inflammatory response to antigenic stimulus (GO:0002438)
